# Knee Osteoarthritis

Organism: Homo sapiens
Source: Enrichr library GeDiPNet 2023
Set type: genes associated with a disease
Resource: http://gedipnet.bicnirrh.res.in/

Genes (41):
AGAP1 ANKRD6 AP3B1 BTNL2 BTNL8 CCDC33 CHADL COL11A1 COL2A1 COL9A2 CRADD DYNC1I1 ERG FGF18 FTO GDF5 GLIS3 GLT8D1 HLA-DPB1 ITIH1 KIAA1217 LINC02742 LTBP1 MAGI1 MAP2K6
NF1 NFAT5 NT5DC2 RNF32-DT SBNO1 SLBP SMAD3 SMG6 SUPT3H TGFA TGFB1 TGFBR3 TSBP1-AS1 UQCC1 USP8 WWP2
